mitochondrial complex IV deficiency nuclear type 19
Mus musculus, Alliance of Genome Resources disease annotations

A COX deficiency, benign infantile mitochondrial myopathy that has material basis in homozygous mutation in the PET117 gene on chromosome 20p11.23.

Identifier: DOID:0070504
Synonyms: MC4DN19
Parent terms: is a autosomal recessive disease; is a COX deficiency, benign infantile mitochondrial myopathy
Evidence codes: IEA electronic annotation

Associated genes (1):
- Pet117 (PET117 homolog): implicated via orthology, IEA based on PET117 (Hsa)
